# Midgut cell, Endoderm

Organism: Mus musculus
Source: CellMarker 2.0
Tissue: Endoderm
Condition: normal

Marker genes (1):
- Nepn (nephrocan): experiment (PMID 33106598)

Papers: Single-cell patterning and axis characterization in the murine and human definitive endoderm. Cell research 2020 (PMID 33106598)
